GO0043114 regulation of vascular permeability
Homo sapiens, miEAA, miRWalk GO mature

microRNAs (15):
hsa-miR-17-5p, hsa-miR-142-3p, hsa-miR-124-3p, hsa-miR-23b-3p, hsa-miR-125a-5p, hsa-miR-320a-3p, hsa-miR-106b-5p, hsa-miR-186-5p, hsa-miR-375-3p, hsa-miR-126-3p, hsa-miR-145-5p, hsa-miR-519a-3p, hsa-miR-33a-5p, hsa-miR-205-5p, hsa-miR-10a-5p
